Ceroid lipofuscinosis neuronal 1
Homo sapiens, Enrichr library Rare Diseases GeneRIF ARCHS4 Predictions

Set type: genes associated with a disease
Resource: https://www.ncbi.nlm.nih.gov/gene/about-generif

Genes (200):
LACC1, DPP7, AMPD3, NPL, TNS3, GAS7, SQOR, MAN2B1, RNF19B, AP5Z1, TYMP, PI4K2A, TPRA1, CTSD, CD163, CCRL2, CD84, PILRA, SLC2A6, NUCB1, CD68, SPHK1, NPC2, AP5B1, RELB,
PIM3, FCER1G, METRNL, C1QC, TNFAIP2, WBP2, CSF1R, SLC15A3, LGMN, RAPGEF1, LILRB4, TOM1, FLVCR2, CTSS, ITGAX, NAGLU, FAM20C, ATP6V1B2, MYO9B, FOLR2, CTSB, LILRB5, CYP27A1, PSAP, IL1RN,
CD86, MGAT1, ABR, TMEM127, KIAA0930, CXCL16, CD14, IRF5, ENG, BCL3, MSR1, NCF2, PIK3R5, CTSA, EHD1, IER3, MAPKAPK2, ACP5, OGFR, GPR84, FTL, LHFPL2, FUCA1, C1QA, MMP9,
CEBPB, PLA2G7, PDXK, PLD3, ABHD12, HMOX1, PFKFB3, TNFRSF14, NR1H3, TNIP1, STAB1, ATP6V0D1, ABCD1, TCIRG1, TREM2, TBC1D2, SLC37A2, ICAM1, MS4A7, ARAP1, NINJ1, LAPTM5, TMBIM1, SLCO2B1, ARHGAP31,
LAMP1, KCNK13, GPNMB, NFKB2, ARHGEF10L, TNFSF13, CD4, TM4SF19, VSIG4, SRC, C5AR1, PLEKHO2, SRXN1, TYROBP, TMEM51, CYBB, ARL8A, OSCAR, RNASE1, GRN, TOLLIP, ATP6V0C, CAPG, TSPAN4, TLR2,
ACP2, FTH1, ASAH1, CHMP4B, FCGRT, OSGIN1, TNFRSF1B, ADAP2, GNS, SIRPA, MS4A4A, UNC93B1, PKD2L1, SLC36A1, CH507-9B2.1, HK3, MAFB, SPI1, TRPM2, FPR3, RAB5C, GAA, LGALS9, IFI30, APOE,
ADA2, IFNGR2, CTSH, LACTB, ATP6AP1, MMP19, TPCN1, SEMA6B, GBA1, VAC14, TPP1, HCK, PLEKHM2, EMILIN2, GM2A, CST3, RASSF4, SLAMF8, C3AR1, CYP1B1, NFKBIE, KCNJ5-AS1, CCR5, PLAUR, AMDHD2,
CTSZ, LILRB2, RAB20, RP11-295K3.1, MSC, CREG1, CCR1, SIGLEC1, RAB7B, DRAM1, SLC43A2, SLC49A3, CLCN7, CTSL, GRINA, DAGLA, HEXB, HEXA, GPX1, USF2, SIGLEC9, ARHGEF11, TICAM1, CMKLR1, SLC26A11
